developmental and epileptic encephalopathy 83
Caenorhabditis elegans, Alliance of Genome Resources disease annotations

A developmental and epileptic encephalopathy characterized by onset in the first days or months of life of frequent, usually refractory, seizures and profoundly impaired development that has material basis in homozygous or compound heterozygous mutation in the UGP2 gene on chromosome 2p15.

Identifier: DOID:0112218
Synonyms: Barakat-Perenthaler syndrome; DEE83; early infantile epileptic encephalopathy 83; EIEE83
Parent terms: is a early infantile epileptic encephalopathy; is a autosomal recessive disease; is a developmental and epileptic encephalopathy
Evidence codes: IEA electronic annotation

Associated genes (2):
- D1005.2 (UTP--glucose-1-phosphate uridylyltransferase): implicated via orthology, IEA based on UGP2 (Hsa)
- rml-1 (UTP--glucose-1-phosphate uridylyltransferase): implicated via orthology, IEA based on UGP2 (Hsa)
